# hsa-miR-455-5p

Organism: Homo sapiens
Source: DIANA-TarBase v9

Targets supported by Chimeric fragments (2):
GID8, PIP5K1A

Targets supported by Chimeric fragments, HITS-CLIP, PAR-CLIP (1):
- TNPO1 (transportin 1)

Targets supported by Chimeric fragments, PAR-CLIP (2):
- GPI (glucose-6-phosphate isomerase)
- ZNF711 (ZFX family zinc finger ZNF711)

Targets supported by HITS-CLIP (254):
ANKRD50 MPDZ ARHGEF17 TUBGCP2 SNX15 MYT1L SEZ6L2 EDC3 HIVEP2 CCZ1 QKI ISG20L2 ENSG00000269590 CSMD1 ACSL6 SVIL KAT7 POLR1C PLEKHM2 EFNA3 LSM14B MEA1 FAM24B-CUZD1 ALG6 GPC4
ENSG00000262526 UHRF2 KMT2A VPS29 VPS13D GALNT2 ROCK2 ZMYM4 KIF1B ARHGAP26 CADM2 AGTPBP1 UTY ANKRD12 ZBED4 DNAJC13 ACSL3 RAP2C LRRC1 CEBPG RB1CC1 FBN1 VCAN SCAMP3 TGFBR1
PRDM8 TSPYL1 SENP3-EIF4A1 GAP43 CPM APBB2 GRIN1 PIK3CB ACTN1 CLPTM1 TTLL11 DCAF5 E4F1 LRRC8A SIK3 GABARAP RUNX2 IMP3 FEM1B HNRNPA3 SLC32A1 BAZ2B ATMIN SUPV3L1 ASAP2
ENSG00000288637 SDHA MSANTD2 ENOPH1 ECSIT ENSG00000257390 SAMD4B STX1B EFR3A TTC17 VPS41 POMK HIPK1 ENSG00000266086 WWC3 GRHL1 PCDH1 PLEKHA5 ZC3H12A ERO1A SSBP2 GNB1 SH3RF1 PTPN13 MTMR7
ABCA2 CMTM4 RNF44 TRIP12 RPL36A-HNRNPH2 INO80D LYPD3 KIF5A RCOR3 FAABTP GBA2 VPS11 FNBP1L ALCAM TRIM2 FOXO3 LRRC7 CUZD1 TAF4 TJP1 TRIM44 CLASRP SLC25A6 ZNF622 ACIN1
FILIP1 NMT1 FAM13B SLTM BTAF1 ACOX1 COPG2 CEBPD TMEM167A OCRL BMPER DGKE LUC7L3 RUNX1T1 PTGFRN PIK3R1 CEPT1 COX6B1 FNIP1 CASP2 PGK1 SOX4 ARHGDIB APEX1 PAK2
C9orf72 RER1 DCUN1D3 RAB22A NCDN MARCHF7 CELF4 UBE2H MAN1A1 ENSG00000286001 PTP4A2 KDM3B ZNF14 AGL HGS PARVA SLF1 SCN1A STK24 THUMPD1 ARL2-SNX15 GPBP1L1 WAC SRSF7 RSPRY1
TUBB4A TTBK2 TSPYL4 TMEM63A SYNM MYO5A SFMBT1 ZNF512B CDS2 NOL10 ABCC8 FAM193B ENSG00000281938 SCN3A SGMS2 EPHA4 AP2S1 FOXO1 SLC12A6 TBC1D20 DOCK7 ZCCHC24 ANKIB1 SARNP LRRTM4
DPY19L1 ARMCX3 KSR2 AMY2B NDUFS1 ZNF699 UNC50 PTPRJ SRSF10 GRIA4 MCTS1 NDST1 STXBP3 ZNF385A NLK UBQLN1 MAP1A KIF2A MAN2B1 KIF13A SENP3 ATXN1 ETS1 INTS13 EED
NCOR1 SLC50A1 TIGAR SART3 SOCS4 RBM47 HEXB EML4 TRPC1 FAT4 MDC1 TCTN3 NOTCH2 FKBP1A MGAT5 MAP3K4 CD151 TRAF2 DNAJC21 ING3 EXOC3 MAST2 AVL9 USP47 ABCB1
RAD51D ATL2 NPTN ZNF236

Targets supported by HITS-CLIP, PAR-CLIP (84):
- GFOD1 (Gfo/Idh/MocA-like oxidoreductase domain containing 1)
- RAB2A (RAB2A, member RAS oncogene family)
- STT3B (STT3 oligosaccharyltransferase complex catalytic subunit B)
- CCNT1 (cyclin T1)
- HSPA9 (heat shock protein family A (Hsp70) member 9)
- SRSF1 (serine and arginine rich splicing factor 1)
- TBL1XR1 (TBL1X/Y related 1)
- PNRC1 (proline rich nuclear receptor coactivator 1)
- MYLIP (myosin regulatory light chain interacting protein)
- MTMR3 (myotubularin related protein 3)
- ARID1A (AT-rich interaction domain 1A)
- JUN (Jun proto-oncogene, AP-1 transcription factor subunit)
- SOCS3 (suppressor of cytokine signaling 3)
- TOMM70 (translocase of outer mitochondrial membrane 70)
- HNRNPH2 (heterogeneous nuclear ribonucleoprotein H2)
- GANAB (glucosidase II alpha subunit)
- SMARCAD1 (SNF2 related chromatin remodeling ATPase with DExD box 1)
- MAT2A (methionine adenosyltransferase 2A)
- TRRAP (transformation/transcription domain associated protein)
- ARPP19 (cAMP regulated phosphoprotein 19)
- TMED2 (transmembrane p24 trafficking protein 2)
- KMT2D (lysine methyltransferase 2D)
- NCBP2 (nuclear cap binding protein subunit 2)
- CDC50A (cell division cycle 50 P4-ATPase accessory subunit A)
- PPP1R12A (protein phosphatase 1 regulatory subunit 12A)
- HSP90AA1 (heat shock protein 90 alpha family class A member 1)
- SACK1H (scaffolding CK1 anchoring protein H)
- RSRC2 (arginine and serine rich coiled-coil 2)
- BPNT2 (3'(2'), 5'-bisphosphate nucleotidase 2)
- DYRK1A (dual specificity tyrosine phosphorylation regulated kinase 1A)
- SETD5 (SET domain containing 5)
- SF3B3 (splicing factor 3b subunit 3)
- TSLIG3B (tRNA splicing ligase complex subunit 3B)
- BMPR2 (bone morphogenetic protein receptor type 2)
- LRRC8D (leucine rich repeat containing 8 VRAC subunit D)
- MACROH2A1 (macroH2A.1 histone)
- WDR33 (WD repeat domain 33)
- DUSP6 (dual specificity phosphatase 6)
- TNRC6B (trinucleotide repeat containing adaptor 6B)
- TAOK1 (TAO kinase 1)
- CCNT2 (cyclin T2)
- INTS5 (integrator complex subunit 5)
- VCP (valosin containing protein)
- MLEC (malectin)
- DNAJB12 (DnaJ heat shock protein family (Hsp40) member B12)
- RDH14 (retinol dehydrogenase 14)
- MBD2 (methyl-CpG binding domain protein 2)
- RANBP9 (RAN binding protein 9)
- ARL5B (ARF like GTPase 5B)
- STT3A (STT3 oligosaccharyltransferase complex catalytic subunit A)
- FZD5 (frizzled class receptor 5)
- ZBTB34 (zinc finger and BTB domain containing 34)
- BRD1 (bromodomain containing 1)
- RCOR1 (REST corepressor 1)
- AKAP13 (A-kinase anchoring protein 13)
- MAFG (MAF bZIP transcription factor G)
- DDX5 (DEAD-box helicase 5)
- EP300 (EP300 lysine acetyltransferase)
- IGFBP5 (insulin like growth factor binding protein 5)
- KRIT1 (KRIT1 ankyrin repeat containing)
- MAPK6 (mitogen-activated protein kinase 6)
- PDIA3 (protein disulfide isomerase family A member 3)
- TEAD1 (TEA domain transcription factor 1)
- LIG3 (DNA ligase 3)
- PPP6C (protein phosphatase 6 catalytic subunit)
- TOP2A (DNA topoisomerase II alpha)
- DYNC1LI2 (dynein cytoplasmic 1 light intermediate chain 2)
- KPNA1 (karyopherin subunit alpha 1)
- NDUFA12 (NADH:ubiquinone oxidoreductase subunit A12)
- TM9SF3 (transmembrane 9 superfamily member 3)
- ZBTB17 (zinc finger and BTB domain containing 17)
- ARRDC3 (arrestin domain containing 3)
- MIDEAS (mitotic deacetylase associated SANT domain protein)
- PPFIA4 (PPFI scaffold protein A4)
- CNOT1 (CCR4-NOT transcription complex subunit 1)
- MACF1 (microtubule actin crosslinking factor 1)
- AGAP3 (ArfGAP with GTPase domain, ankyrin repeat and PH domain 3)
- PRRC2C (proline rich coiled-coil 2C)
- DNAJB9 (DnaJ heat shock protein family (Hsp40) member B9)
- MAP3K2 (mitogen-activated protein kinase kinase kinase 2)
- WNK1 (WNK lysine deficient protein kinase 1)
- ARHGAP39 (Rho GTPase activating protein 39)
- ZSWIM6 (zinc finger SWIM-type containing 6)
- FASN (fatty acid synthase)

Targets supported by HITS-CLIP, PAR-CLIP, qCLASH (1):
- MT-ND4 (mitochondrially encoded NADH dehydrogenase 4)

Targets supported by HITS-CLIP, qCLASH (4):
- ATP11C (ATPase phospholipid transporting 11C (ATP11C blood group))
- OGT (O-linked N-acetylglucosamine (GlcNAc) transferase)
- SYNJ2 (synaptojanin 2)
- UBE2W (ubiquitin conjugating enzyme E2 W)

Targets supported by Luciferase Reporter Assay (1):
- NCSTN (nicastrin)

Targets supported by PAR-CLIP (1207):
AAAS, AAK1, AASDHPPT, ABCC1, ABCF2, ABHD13, ABHD17C, ABHD5, ABR, ACADVL, ACOX3, ACSL4, ACTG1, ACTL6A, ACTN4, ACTR1A, ACVR2B, ADAM15, ADAMTS4, ADAR, ADCY9, ADD3, ADGRB2, ADGRG1, ADGRL1,
ADIPOR2, ADNP, AEN, AFAP1L1, AFF1, AGAP1, AGO2, AGO3, AGR2, AHNAK, AHRR, AIFM1, AKAP12, AKIRIN1, AKR1A1, AKT1, ALAS1, ALG3, ALG9, ALOX5, AMOTL2, AMZ2, ANAPC16, ANKHD1, ANKHD1-EIF4EBP3,
ANKRD11, ANKRD17, ANKRD52, ANKS6, ANO1, ANXA11, AP2B1, AP2M1, AP3D1, AP3M1, APP, AQR, ARAP2, ARFIP1, ARHGAP10, ARHGAP19, ARID2, ARL6IP5, ARPC5, ASAP3, ASB13, ASCC2, ASXL1, ATAD2B, ATG101,
ATG16L1, ATG3, ATIC, ATP13A3, ATP1A1, ATP2A2, ATP5F1A, ATP5F1C, ATP9B, AUH, AXL, AZIN1, B4GALNT4, BABAM1, BAG3, BAG6, BAHD1, BAP1, BAZ1A, BAZ2A, BBC3, BCAP31, BCAR3, BCL2L11, BCORL1,
BHLHE40, BICD1, BICDL1, BIRC6, BLTP2, BLVRB, BMP2K, BPTF, BRD2, BRF2, BROX, BRPF1, BRSK1, BRWD3, BSDC1, BSG, BTF3, BUB3, C1orf21, C2CD3, C5orf15, C8orf33, CACNB3, CAD, CALM1,
CALM2, CAMSAP1, CAMSAP3, CAMTA2, CANT1, CANX, CAP1, CAPN15, CAPN2, CAPNS1, CAPRIN1, CAPZA1, CARHSP1, CASP8AP2, CAST, CAV1, CBL, CBLL1, CBX5, CBX6, CCAR2, CCDC150, CCDC180, CCDC186, CCDC47,
CCDC66, CCDC86, CCNB1, CCNB1IP1, CCND1, CCSAP, CCSER2, CCT2, CCT3, CCT4, CD164, CDC20, CDC42BPB, CDC42SE1, CDCA5, CDCP1, CDIPT, CDK12, CDK14, CDK2AP1, CDK4, CDK6, CDK7, CDKN3, CDT1,
CEBPB, CELF1, CELSR2, CENPB, CENPF, CEP170B, CERS2, CHD2, CHD4, CHMP1B, CHMP3, CHMP4B, CHORDC1, CHTF8, CIAO2B, CIC, CIPC, CIT, CKAP2, CLDN7, CLDND1, CLHC1, CLINT1, CLIP1, CLK1,
CLOCK, CLTB, CLTC, CLUH, CMPK1, CNDP2, CNIH1, CNOT4, CNOT6, COG1, COG8, COL6A2, COPA, COPB1, COPZ1, COX6A1, CPAP, CPSF6, CPSF7, CRACD, CREBRF, CREBZF, CRK, CSNK1A1, CSNK1D,
CSNK1G1, CSNK1G2, CSNK1G3, CTNNA1, CTNNB1, CTPS1, CTR9, CTSC, CUL3, CUX1, CYBC1, CYP2U1, DACT1, DAD1, DAG1, DAXX, DAZL, DBNDD2, DCAF1, DCAF10, DCAF17, DCBLD2, DCP1A, DCTN1, DCUN1D4,
DDI2, DDX23, DDX39A, DDX3X, DDX42, DDX6, DEDD2, DEF6, DENND11, DGCR2, DGKA, DHCR24, DHX15, DHX30, DIDO1, DIMT1, DLAT, DLG5, DLST, DNAAF5, DNAJA1, DNAJB4, DNER, DNMBP, DNMT1,
DOCK1, DOCK10, DOCK5, DSP, DST, DTL, DUSP18, DUSP5, DUSP7, DVL3, DYNC1H1, DYNLL1, E2F2, E2F3, E2F5, EBNA1BP2, EDF1, EDRF1, EEF2, EFHD2, EFNB1, EFNB2, EGR1, EI24, EIF1AD,
EIF2A, EIF3A, EIF3B, EIF3C, EIF3M, EIF4A2, EIF4A3, EIF4G1, ELFN2, ELK1, ELMOD2, EMC8, EMC9, ENO1, ENSG00000263020, ENSG00000284292, ENTPD6, EOGT, EPB41L1, EPHA2, EPPK1, ERCC6L, EREG, ESPL1, EXOC8,
EXOSC10, EYA3, FADS2, FAM120A, FAM13A, FAM168A, FAM169A, FAM171A2, FAM20C, FAM217B, FAM241A, FAM76B, FAN1, FANCD2, FAT1, FBXO11, FBXO28, FBXO33, FBXO38, FBXW11, FCHSD2, FEM1C, FES, FKBP8, FLNA,
FLNB, FLNC, FMR1, FNBP1, FOXC1, FOXJ3, FOXK1, FSCN1, FSTL5, FTSJ3, FXR1, G2E3, G3BP1, GADD45A, GAN, GARS1, GAS2L1, GATA3, GBE1, GCH1, GCNT4, GET3, GGA3, GGNBP2, GIGYF1,
GIPC1, GIT1, GJB3, GLG1, GLYR1, GMPS, GNL2, GNPDA1, GOLGA4, GPANK1, GPT2, GRID1, GRK2, GRSF1, GTF2A1, GTF2F1, GTF3C3, GTPBP2, GTPBP4, H1-10, H1-4, H2BC10, H2BC14, H2BC17, H2BC4,
H3C13, H6PD, HAPSTR1, HCFC1, HDGFL2, HDLBP, HECTD1, HELZ, HIF1A, HIP1, HIPK2, HIPK3, HK2, HLTF, HMGA1, HMGB2, HMGCR, HMGCS1, HMGXB3, HMGXB4, HNRNPD, HNRNPF, HNRNPM, HNRNPR, HNRNPUL1,
HOXA5, HOXB5, HPS4, HPS5, HPS6, HR, HSDL2, HSP90B1, HSPA13, HSPA14, HSPH1, HTT, HUWE1, HYCC2, IARS1, IFT38, IGF1R, IGF2BP2, IGFBP2, IL1B, IL6, ILF3, IMP4, IMPDH2, INSR,
INTS6, IP6K2, IPO5, IPO7, IQCB1, IQGAP1, IQSEC1, IREB2, IRF2BPL, IRF3, IRS1, IRS2, ISOC1, ITGA2, ITGA3, ITGA6, ITGA7, ITPR3, IVNS1ABP, IWS1, JAG1, JMJD6, JUP, KANK2, KANSL1,
KAT6B, KCNH2, KCNK5, KDM4B, KDM5B, KIF3B, KIF5B, KIRREL1, KITLG, KLF3, KLF9, KLHL15, KLHL18, KLHL21, KLHL7, KLHL9, KMT2B, KMT2E, KPNA2, KPNA3, KPNA6, KPNB1, KRR1, LAMA3, LAMB3,
LAPTM4A, LATS2, LCOR, LDB1, LDHB, LDLR, LEMD3, LIF, LIN7C, LMNB2, LMX1B, LNPEP, LOC112694756, LOC128125822, LPGAT1, LRIG3, LRP12, LRRC58, LUC7L2, LUZP1, LZTS2, MAD2L1BP, MAML1, MAN2A1, MANBA,
MANEA, MAP1LC3B, MAP3K10, MAP4, MAP4K4, MAP7D1, MAPK8IP3, MAPRE3, MARVELD2, MATR3, MBD1, MBD3, MBTPS1, MCM2, MCM4, MCM5, MCM6, MDH2, MDM2, MDM4, MECP2, MED10, MED13, MED13L, MED17,
MED21, MEF2D, MEMO1, MEPCE, MEST, METAP2, METRN, METTL13, METTL3, MEX3D, MGA, MIB1, MICALL2, MINK1, MKI67, MLLT10, MN1, MOB1A, MOB4, MPRIP, MRFAP1L1, MRGBP, MRPL49, MRPS10, MRPS18A,
MRPS2, MRPS22, MSH6, MSL1, MSN, MT-ATP6, MT-CO3, MT-ND5, MTCL1, MTCL2, MTHFD1L, MTOR, MTPN, MTSS2, MTX3, MVD, MXI1, MYBL1, MYBL2, MYCBP2, MYDGF, MYL6, MYO1E, MYO9B, MYPOP,
NAA15, NAA60, NACC2, NAP1L4, NARS1, NASP, NBR1, NCBP3, NCOA2, NCOR2, NDUFB8, NDUFS4, NDUFS6, NDUFS7, NDUFV3, NECTIN1, NEDD4, NEDD4L, NEDD9, NEK6, NELFCD, NF1, NFE2L1, NFIC, NFYB,
NHEJ1, NHSL3, NIPA2, NISCH, NKIRAS2, NKRF, NKTR, NLRX1, NMT2, NOL7, NONO, NOP14, NOP56, NQO1, NR2F2, NR4A1, NRF1, NRP1, NSD1, NSUN3, NSUN4, NT5E, NTMT1, NUAK1, NUCLEOLIN,
NUFIP2, NUMA1, NUMB, NUP54, NUP58, NUP62, OAS3, ODC1, ODF2, OGA, OGDH, ONECUT2, OSBP, OSBPL8, OSGIN1, OTUB2, OXR1, OXSR1, P4HA2, PABIR2, PABPC1, PABPC4, PAF1, PAK1, PALM,
PANK1, PARD6B, PARG, PARP1, PCBD1, PCBP4, PCMTD1, PCNA, PCYOX1, PDAP1, PDCL, PDHA1, PDHX, PDLIM5, PDP1, PEAK1, PEBP1, PEDS1-UBE2V1, PELI2, PER1, PES1, PEX1, PGAM5, PGAP2, PGRMC1,
PGRMC2, PHAF1, PHAX, PHB2, PHF12, PHF20L1, PHLDA1, PHLDB1, PI4KB, PIAS1, PIEZO1, PIGU, PITPNB, PKM, PKP3, PLAGL2, PLCB3, PLCD3, PLCG2, PLCL2, PLCXD2, PLD3, PLEC, PLK1, PLOD1,
PLXNA1, PLXNB2, PLXNB3, PNMA2, PNN, POLE, POLR1A, POLR2B, POLR2E, POLR3A, POLR3G, POMGNT1, POMT2, POP1, PPAN-P2RY11, PPARD, PPARGC1B, PPIL4, PPM1G, PPP1R10, PPP1R15A, PPP1R15B, PPP1R18, PPP2R1A, PPP2R5D,
PPP4R3A, PRDX3, PREP, PREPL, PRIM2, PRKAA1, PRKCSH, PRKD2, PRKDC, PRMT1, PROSER1, PRPF18, PRPF38A, PRPF38B, PRPF8, PRPSAP1, PRRC2A, PRRC2B, PRSS12, PSMA3, PSMA7, PSMC4, PSMD1, PSMD11, PSMD3,
PSMD8, PTAR1, PTBP1, PTBP2, PTGR1, PTPN11, PTPN23, PTPN4, PTPRF, PTPRS, PTPRT, PTTG1IP, PUF60, PUM1, PUM2, PURB, PWWP2A, PXDN, PYCR2, QARS1, QSER1, RAB11A, RAB11FIP1, RAB21, RAB35,
RAB5B, RAB5C, RAD21, RALY, RAN, RANBP2, RAPGEF2, RAPH1, RARA, RASGEF1A, RASL11A, RASSF5, RAVER1, RBBP8, RBL1, RBM10, RBM12, RBM15B, RBM25, RBM26, RBM33, RC3H2, RCAN1, RDH11, REEP4,
REEP5, RELA, RERE, REV1, RFFL, RFTN1, RFX7, RICTOR, RIF1, RIMOC1, RIN2, RLIM, RMDN3, RMND1, RMND5A, RNF10, RNF103, RNF11, RNF111, RNF114, RNF125, RNF139, RNF168, RNF213, RNF38,
RNF4, RNF40, RNGTT, RNMT, RP1, RPA2, RPIA, RPL18, RPL19, RPL31, RPL35A, RPL37, RPL5, RPL8, RPLP0, RPN1, RPN2, RPRD1A, RPS6, RPS6KA3, RPS6KA4, RPS6KB1, RPS6KB2, RPS8, RREB1,
RRM2, RRP9, RSRC1, RTN3, RUVBL1, S100A16, S100PBP, SACK1G, SBK1, SBNO2, SCARB1, SCD, SCP2, SCRIB, SEC16A, SEC24A, SEC61A1, SECISBP2L, SEM1, SEMA4C, SENP6, SEPTIN2, SERINC3, SERP1, SERPINB5,
SESN2, SESN3, SET, SETD1A, SETD1B, SF1, SF3A1, SF3B1, SF3B2, SFN, SFPQ, SGMS1, SGPP1, SH3GLB1, SHLD3, SIAH2, SIN3A, SIPA1L2, SIPA1L3, SKIC3, SKIL, SLAIN2, SLC1A5, SLC25A3, SLC25A36,
SLC35D4, SLC35H1, SLC38A1, SLC39A1, SLC39A14, SLC39A7, SLC44A1, SLC6A9, SLC7A5, SMAD2, SMAD5, SMARCA4, SMARCA5, SMARCC1, SMARCD2, SMC1A, SMG7, SMG9, SMTN, SMUG1, SMYD5, SNRNP200, SNRNP48, SNRPD3, SNTB2,
SNX16, SNX18, SNX3, SOCS7, SOD1, SON, SOX5, SP2, SP3, SPAG5, SPATA13, SPATA2, SPINDOC, SPINT2, SPRED2, SPRED3, SPRY1, SPTBN1, SPTY2D1, SQSTM1, SREK1, SRGAP3, SRRM2, SRSF2, SRSF8,
SSNA1, SSRP1, ST3GAL2, STARD7, STAT3, STAU2, STC2, STEAP3, STIP1, STK35, STK38, STMN3, STRN3, SUGP2, SUPT16H, SUPT20H, SUPT5H, SUPT6H, SUPT7L, SYMPK, SYNE3, SYPL1, SYT1, TAB1, TACO1,
TAF5, TAF8, TAF9, TAGLN3, TASOR2, TBC1D14, TBC1D22B, TBC1D25, TBC1D30, TBC1D9B, TCF7L1, TCF7L2, TCHP, TENT2, TET2, TET3, TEX15, TFAP2A, THAP1, THAP5, THOC2, THOC7, TIMP3, TINAGL1, TIPARP,
TIPIN, TK2, TLE3, TLE5, TMED5, TMED8, TMEM117, TMEM240, TMEM250, TMEM259, TMEM64, TMEM87A, TMEM9, TMTC3, TNFAIP3, TNFRSF10D, TNKS, TNKS2, TNRC18, TNRC6A, TNRC6C, TOMM40, TOMM5, TOP1, TOR1AIP2,
TP53I3, TP53INP1, TRAK2, TRAP1, TRIAP1, TRIB1, TRIB3, TRIM3, TRIM32, TRIM52, TRIP10, TRIR, TRIT1, TRUB1, TSC22D2, TSG101, TSPAN3, TSPYL2, TSR1, TTYH2, TUBA1C, TUBB, TUBB6, TUBG1, TUNAR,
TXLNG, TXNDC5, TXNL4A, TXNRD1, TYMS, U2AF2, UAP1L1, UBA1, UBASH3B, UBE2A, UBE2C, UBE2D4, UBE2S, UBLCP1, UBN1, UBQLN4, UBR5, UBR7, UCHL1, UPF2, UQCRC1, USP10, USP12, USP25, USP28,
USP34, USP6NL, USP7, USP9X, UTP3, VAPA, VAT1, VDAC1, VGLL4, VMA21, VTI1A, VWA7, WASL, WBP1L, WDR26, WDR3, WDR43, WDR45B, WDR82, WIPI2, WRNIP1, WWOX, XPR1, XRCC4, XRCC6,
YEATS4, YOD1, YRDC, YTHDF2, YTHDF3, YWHAB, YWHAH, YWHAZ, YY1, ZBED1, ZBED5, ZBTB1, ZBTB11, ZBTB20, ZBTB21, ZBTB24, ZBTB39, ZBTB40, ZBTB43, ZBTB46, ZBTB7B, ZC3H13, ZC3H14, ZC3H4, ZC3H7B,
ZC3HAV1, ZCCHC10, ZDHHC17, ZEB2, ZER1, ZFP1, ZFR, ZFTA, ZFX, ZFYVE26, ZIC2, ZKSCAN1, ZMIZ1, ZMIZ2, ZMYM6, ZNF10, ZNF121, ZNF138, ZNF142, ZNF217, ZNF25, ZNF264, ZNF267, ZNF287, ZNF292,
ZNF317, ZNF324, ZNF335, ZNF367, ZNF385C, ZNF430, ZNF451, ZNF460, ZNF462, ZNF468, ZNF480, ZNF496, ZNF503, ZNF513, ZNF521, ZNF562, ZNF597, ZNF609, ZNF616, ZNF623, ZNF639, ZNF653, ZNF654, ZNF678, ZNF714,
ZNF740, ZNF805, ZNF808, ZNFX1, ZRANB1, ZSWIM8, ZXDB

Targets supported by PAR-CLIP, qCLASH (3):
- FN1 (fibronectin 1)
- DSG2 (desmoglein 2)
- CDK13 (cyclin dependent kinase 13)

Targets supported by qCLASH (9):
- ENSG00000285816
- CAMSAP2 (calmodulin regulated spectrin associated protein family member 2)
- PPME1 (protein phosphatase methylesterase 1)
- RAB33B (RAB33B, member RAS oncogene family)
- BCDIN3D (BCDIN3 domain containing RNA methyltransferase)
- EHD4 (EH domain containing 4)
- SIRT1 (sirtuin 1)
- SHH (sonic hedgehog signaling molecule)
- MED14 (mediator complex subunit 14)
